Shigella Infections
Homo sapiens, DisGeNET, all sources

UMLS: C0013371
Class: Disease or Syndrome

Score below 0.1, mostly text-mined (121):
- ACTB (actin beta)
- STX1A (syntaxin 1A)
- SETD1A (SET domain containing 1A, histone lysine methyltransferase)
- STX2 (syntaxin 2)
- SUMF2 (sulfatase modifying factor 2)
- CAMP (cathelicidin antimicrobial peptide)
- IL6 (interleukin 6)
- TNF (tumor necrosis factor)
- VCL (vinculin)
- ST8SIA2 (ST8 alpha-N-acetyl-neuraminide alpha-2,8-sialyltransferase 2)
- TSPO (translocator protein)
- DEFA5 (defensin alpha 5)
- DHFR (dihydrofolate reductase)
- EMP1 (epithelial membrane protein 1)
- CXCL2 (C-X-C motif chemokine ligand 2)
- LYZ (lysozyme)
- PRKN (parkin RBR E3 ubiquitin protein ligase)
- UBE2N (ubiquitin conjugating enzyme E2 N)
- EZR (ezrin)
- WASL (WASP like actin nucleation promoting factor)
- NOD1 (nucleotide binding oligomerization domain containing 1)
- USE1 (unconventional SNARE in the ER 1)
- MUL1 (mitochondrial E3 ubiquitin protein ligase 1)
- CBLL2 (Cbl proto-oncogene like 2)
- SFTPA1 (surfactant protein A1)
- AIRE (autoimmune regulator)
- APOH (apolipoprotein H)
- ARR3 (arrestin 3)
- BCKDHA (branched chain keto acid dehydrogenase E1 subunit alpha)
- BPI (bactericidal permeability increasing protein)
- CASP4 (caspase 4)
- CCNB1 (cyclin B1)
- CD48 (CD48 molecule)
- CDB2
- CDC42 (cell division cycle 42)
- CRP (C-reactive protein)
- DEFB1 (defensin beta 1)
- ATN1 (atrophin 1)
- EGFR (epidermal growth factor receptor)
- MS4A2 (membrane spanning 4-domains A2)
- FLOT2 (flotillin 2)
- GBP1 (guanylate binding protein 1)
- GTF2H1 (general transcription factor IIH subunit 1)
- GUSB (glucuronidase beta)
- HSPA4 (heat shock protein family A (Hsp70) member 4)
- IFNG (interferon gamma)
- IL1B (interleukin 1 beta)
- CXCL8 (C-X-C motif chemokine ligand 8)
- IL10 (interleukin 10)
- IDO1 (indoleamine 2,3-dioxygenase 1)
- LPA (lipoprotein(a))
- LTB (lymphotoxin beta)
- LTF (lactotransferrin)
- MPO (myeloperoxidase)
- MSN (moesin)
- MYO9B (myosin IXB)
- NEDD9 (neural precursor cell expressed, developmentally down-regulated 9)
- CTSA (cathepsin A)
- PRF1 (perforin 1)
- PRKCZ (protein kinase C zeta)
- PTX3 (pentraxin 3)
- NECTIN1 (nectin cell adhesion molecule 1)
- RAC1 (Rac family small GTPase 1)
- RDX (radixin)
- RELA (RELA proto-oncogene, NF-kB subunit)
- SUMO3 (small ubiquitin like modifier 3)
- SUMO2 (small ubiquitin like modifier 2)
- SULT1A3 (sulfotransferase family 1A member 3)
- SYT1 (synaptotagmin 1)
- TLR2 (toll like receptor 2)
- TLR4 (toll like receptor 4)
- TOP2A (DNA topoisomerase II alpha)
- TXNRD1 (thioredoxin reductase 1)
- TYRP1 (tyrosinase related protein 1)
- WIPF1 (WAS/WASL interacting protein family member 1)
- IKBKG (inhibitor of nuclear factor kappa B kinase regulatory subunit gamma)
- HSD17B6 (hydroxysteroid 17-beta dehydrogenase 6)
- UNC5C (unc-5 netrin receptor C)
- NR1I2 (nuclear receptor subfamily 1 group I member 2)
- SQSTM1 (sequestosome 1)
- CLDN2 (claudin 2)
- USP14 (ubiquitin specific peptidase 14)
- ARHGEF2 (Rho/Rac guanine nucleotide exchange factor 2)
- AIM2 (absent in melanoma 2)
- BCAR1 (BCAR1 scaffold protein, Cas family member)
- ACTR2 (actin related protein 2)
- ATP6AP2 (ATPase H+ transporting accessory protein 2)
- CALCOCO2 (calcium binding and coiled-coil domain 2)
- MAD2L2 (mitotic arrest deficient 2 like 2)
- SLC9A6 (solute carrier family 9 member A6)
- KHDRBS1 (KH RNA binding domain containing, signal transduction associated 1)
- GLMN (glomulin)
- ACKR5 (atypical chemokine receptor 5)
- SETD1B (SET domain containing 1B, histone lysine methyltransferase)
- ANGPTL2 (angiopoietin like 2)
- NUP62 (nucleoporin 62)
- RMDN1 (regulator of microtubule dynamics 1)
- PHF11 (PHD finger protein 11)
- DCTN4 (dynactin subunit 4)
- FNBP1L (formin binding protein 1 like)
- RMDN3 (regulator of microtubule dynamics 3)
- SYBU (syntabulin)
- CD248 (CD248 molecule)
- AICDA (activation induced cytidine deaminase)
- NLRC4 (NLR family CARD domain containing 4)
- NOD2 (nucleotide binding oligomerization domain containing 2)
- CLEC7A (C-type lectin domain containing 7A)
- GORASP1 (golgi reassembly stacking protein 1)
- WNK1 (WNK lysine deficient protein kinase 1)
- WDR26 (WD repeat domain 26)
- QTRT1 (queuine tRNA-ribosyltransferase catalytic subunit 1)
- MRO (maestro)
- ASZ1 (ankyrin repeat, SAM and basic leucine zipper domain containing 1)
- RMDN2 (regulator of microtubule dynamics 2)
- CACNA1G-AS1 (CACNA1G antisense RNA 1)
- MIR29B2 (microRNA 29b-2)
- SULT1A4 (sulfotransferase family 1A member 4)
- HNP1 (Hypertensive nephropathy)
- SLX1A-SULT1A3 (SLX1A-SULT1A3 readthrough (NMD candidate))
- MIR6073 (microRNA 6073)
- ERICD (E2F1-regulated inhibitor of cell death)
